Organism: Sus scrofa
Source: Gene Ontology annotations
Aspect: cellular component
Evidence codes: IEA electronic annotation

Genes annotated directly (1):
- MOCS2 (molybdenum cofactor synthesis 2): part of, IEA

GO term: molybdopterin synthase complex
A heterotetrameric protein complex that catalyses sulfur transfer from the sulfur carrier subunit of molybdopterin synthase to precursor Z to synthesize molybdopterin as part of molybdopterin cofactor (Moco) biosynthesis. In E. coli the subunits are MoaE and MoaD; in human, MOCS2B and MOCS2A. Moco biosynthesis and its constituent molecules are evolutionarily conserved.
Identifier: GO:1990140
Synonyms: molybdopterin converting factor complex; MPT synthase complex
Parent terms: is a sulfurtransferase complex
